Relations of Homo sapiens PDE11A in curated interaction databases, through Pathway Commons

PDE11A interacts with HNF4A (BIND) [PMID 14988562]; ZRANB1 (BioGRID) [PMID 35944360].